occurences of decapitation
Caenorhabditis elegans, WormBase phenotype annotations

Animals exhibit constrictions in the anterior portion of the head that result in decapitation.

Identifier: WBPhenotype:0002117
Parent terms: is a body constriction

Genes whose perturbation gives this phenotype (1):
- lon-1 (Protein lon-1;SCP domain-containing protein): (allele) WB:WBVar00089971; (allele) WB:WBVar00142930; (allele) WB:WBVar00143019; 1 more
